Organism: Homo sapiens
Source: Rat Genome Database disease ontology annotations
Evidence codes: IAGP association of genotype and phenotype

Genes annotated directly (1):
- COL6A2 (collagen type VI alpha 2 chain): IAGP from ClinVar; IAGP from OMIM; IAGP from ClinVar PMID:11381124; 3 more

Disease: Bethlem myopathy 1B
A Bethlem myopathy that has material basis in heterozygous, compound heterozygous, or homozygous mutation in the COL6A2 gene on chromosome 21q22.
Identifier: DOID:0061199
Synonyms: BTHLM1B
Parent terms: is a Bethlem myopathy; is a autosomal dominant disease; is a autosomal recessive disease
